GO term: axonemal doublet microtubule
Species: Bos taurus
Database: Gene Ontology annotations
Description: A cellular anatomical entity that is part of an axoneme consisting of a doublet microtubule.
Identifier: GO:0097545
Synonyms: axonemal outer doublet; axoneme outer doublet
Parent terms: is a cellular anatomical structure; part of axoneme
Child terms with annotated genes: A axonemal microtubule (43); axonemal microtubule doublet inner sheath (44)
Aspect: cellular component
Evidence codes: IEA electronic annotation

Genes annotated directly (1):
- DRC3 (dynein regulatory complex subunit 3): located in, IEA

Further genes annotated to more specific terms (45):
- CFAP276 (cilia and flagella associated protein 276)
- TSSK6 (testis specific serine kinase 6)
- CIMIP2A (ciliary microtubule inner protein 2A)
- PIERCE1 (piercer of microtubule wall 1)
- TEKTL1 (tektin like 1)
- CFAP90 (cilia and flagella associated protein 90)
- TEKTIP1 (tektin bundle interacting protein 1)
- RIBC2 (RIB43A domain with coiled-coils 2)
- CFAP45 (cilia and flagella associated protein 45)
- CFAP20 (cilia and flagella associated protein 20)
- CFAP141 (cilia and flagella associated protein 141)
- TEKT4 (tektin 4)
- CFAP95 (cilia and flagella associated protein 95)
- TEKT2 (tektin 2)
- TEKT1 (tektin 1)
- ENKUR (enkurin, TRPC channel interacting protein)
- SPACA9 (sperm acrosome associated 9)
- SPMIP11 (sperm microtubule inner protein 11)
- TEKT3 (tektin 3)
- CFAP52 (cilia and flagella associated protein 52)
- EFCAB6 (EF-hand calcium binding domain 6)
- SPMIP8 (sperm microtubule inner protein 8)
- NME7 (NME/NM23 family member 7)
- CFAP68 (cilia and flagella associated protein 68)
- EFHC1 (EF-hand domain containing 1)
- CFAP161 (cilia and flagella associated protein 161)
- CFAP206 (cilia and flagella associated protein 206)
- SAXO4 (stabilizer of axonemal microtubules 4)
- CFAP126 (cilia and flagella associated protein 126)
- RIBC1 (RIB43A domain with coiled-coils 1)
- CFAP107 (cilia and flagella associated protein 107)
- PIERCE2 (piercer of microtubule wall 2)
- SPMIP10 (sperm microtubule inner protein 10)
- SPMIP9 (sperm microtubule inner protein 9)
- CIMIP2C (ciliary microtubule inner protein 2C)
- EFHB (EF-hand domain family member B)
- CFAP53 (cilia and flagella associated protein 53)
- PACRG (parkin coregulated)
- EFHC2 (EF-hand domain containing 2)
- TEKT5 (tektin 5)
- MNS1 (meiosis specific nuclear structural 1)
- CFAP144 (cilia and flagella associated protein 144)
- CFAP77 (cilia and flagella associated protein 77)
- SPAG8 (sperm associated antigen 8)
- CFAP210 (cilia and flagella associated protein 210)
